Organism: Xenopus laevis
Source: Alliance of Genome Resources disease annotations
Evidence codes: IEA electronic annotation

Associated genes (1):
- znf408.S (zinc finger protein 408 S homeolog): implicated via orthology, IEA based on ZNF408 (Hsa)

Disease: exudative vitreoretinopathy 6
An exudative vitreoretinopathy that has material basis in heterozygous mutation in the ZNF408 gene on chromosome 11p11.2.
Identifier: DOID:0111410
Synonyms: EVR6
Parent terms: is a exudative vitreoretinopathy; is a autosomal dominant disease
